# negative regulation of interleukin-2-mediated signaling pathway (GO:1902206)

Organism: Mus musculus
Source: miEAA, GO Annotations indirect mature

microRNAs (13):
- mmu-miR-10a-5p
- mmu-miR-10b-5p
- mmu-miR-1195
- mmu-miR-290a-5p
- mmu-miR-292a-5p
- mmu-miR-3082-5p
- mmu-miR-3089-5p
- mmu-miR-339-5p
- mmu-miR-467f
- mmu-miR-665-3p
- mmu-miR-669m-3p
- mmu-miR-706
- mmu-miR-804
